HCC1428
Homo sapiens, Enrichr library DepMap WG CRISPR Screens Broad CellLines 2019

Set type: genes whose CRISPR knockout reduces the fitness of a cancer cell line
Resource: https://depmap.org/

Genes (431):
AAAS, ABCG1, ABT1, ACACA, ACLY, ACSL3, ACTR3, ADNP, ADSS2, AGAP2, AGO2, AHCYL1, AIP, AKIRIN1, AMD1, ANKRD11, ANKS6, AP1B1, ARHGAP11B, ARHGAP9, ARID1A, ARID2, ARPC2, ASF1A, ASF1B,
ASH1L, ASPM, ATIC, ATP1B3, ATP5F1A, ATP5MG, ATP5PB, ATP5PF, ATXN7L3, BCL6, BECN1, BEND3, BET1, BOD1L1, BRAT1, BRD2, BRD8, BRIP1, BRMS1, BRPF1, C19orf25, C6orf15, CABIN1, CAMLG, CARS2,
CASZ1, CBLN1, CCDC12, CCDC137, CCDC51, CCDC85B, CCNL2, CCP110, CDK12, CDK4, CDRT15P3, CDYL, CELF1, CEP135, CEP152, CHKA, CIMIP2A, CIP2A, CLPS, CLPX, CLUH, COA6, COIL, COQ5, COQ7,
COX10, COX18, COX19, COX4I1, COX6A1, COXFA4, CPAMD8, CPAP, CRAMP1, CREBBP, CS, CTAGE9, CTBP2, CWC25, CYB5R4, CYFIP1, CYP4F11, DAXX, DAZAP1, DCAF4, DDN, DDRGK1, DDX19B, DGCR8, DIDO1,
DLD, DLG5, DLST, DMAC1, DNAAF5, DNAJA1, DNAJA2, DNAJB6, DND1, DNM1, DNMT1, DPH1, DPH2, DPPA2, DPPA3, DPPA5, DVL3, E2F1, EED, EHMT1, EIF3J, ELAVL1, ELOF1, EML2-AS1, EP300,
ESR1, EXOC2, FABP5, FAM161B, FAM186A, FAM229A, FDFT1, FDX1, FECH, FEM1B, FNDC10, FOXA1, FOXC2, FPGS, FRG1, GART, GATA3, GATAD2A, GCSH, GON4L, GPR61, GRHL2, GTF2F1, GTF3C3, H2AC18,
H2BC3, H3-3B, H3-5, HAO2, HAPLN2, HBS1L, HDAC1, HES1, HNRNPCL1, HNRNPUL2, HSD11B1L, IBA57, IDH3A, IFNLR1, IGSF3, IHO1, INTS12, IREB2, IRX3, ITGB5, KCNA10, KCTD10, KCTD2, KEAP1, KLF16,
KLF7, KLHDC8A, KMT2C, KMT2D, KRT17, KRT6A, LAMTOR1, LARP4B, LCE1E, LDB1, LEMD2, LEO1, LIAS, LIN52, LIN54, LINC02875, LMO4, LRIF1, LSM10, LTB4R2, MACROH2A2, MAEA, MAF1, MAPK6, MARCHF5,
MBD3, MCRS1, MED15, MED16, MED24, MED25, MED27, MED31, MEN1, MEX3A, MICOS13, MIDN, MIMS1, MINDY2, MLX, MMACHC, MRPL1, MRPL23, MRPL24, MRPL46, MRPL51, MRPS18C, MRPS2, MRPS28, MTHFD1,
MTRNR2L1, MTRNR2L3, MUS81, MYCBP, MYG1, MZF1, NAA30, NABP2, NAMPT, NBPF15, NCOA5, NDUFA10, NDUFAF1, NDUFAF7, NDUFB3, NDUFB5, NDUFB7, NDUFC1, NDUFC2, NDUFS1, NDUFS8, NDUFV2, NF2, NFKBIA, NIPAL2,
NIPBL, NOA1, NRBF2, NSRP1, NUDCD2, NUFIP1, NUP58, OAT, OGDH, OGFR, OPA1, OR4A47, OVGP1, OXA1L, PAGR1, PAICS, PALB2, PAPOLA, PAXIP1, PCED1B, PCMTD2, PCNX3, PDCD6IP, PDK2, PDZK1IP1,
PEF1, PEX1, PEX14, PEX19, PEX26, PEX5, PEX6, PFAS, PGPEP1, PIAS1, PIGH, PLEKHN1, POLQ, POTEI, PSAT1, PSMD9, PSPC1, PTDSS1, PTMA, PTP4A2, PYGM, PYURF, QRICH1, RAB10, RAB11A,
RAB7A, RANBP1, RARA, RASL12, RBFA, RBM15, RBM27, RBM38, RBM4, RBM5, RBX1, REX1BD, REXO2, RHEB, RING1, RMND5A, RNF115, RPIA, RPL22L1, RPL26L1, RPP25L, RRAGA, RRAGC, RREB1, RXRA,
SAP130, SDHAF1, SEPHS1, SET, SIVA1, SKAP1, SLBP, SLC25A28, SLC2A1, SLC30A9, SLC3A2, SLC4A5, SLX9, SMAGP, SMARCA4, SMCHD1, SNRPB2, SP1, SPDEF, SPDYE1, SPNS1, STK3, STK40, SUCLA2, SUPT20H,
SUZ12, TADA1, TADA2B, TAF12, TAF13, TAF1A, TAF5L, TAF6L, TBP, TEAD3, TEAD4, TECR, TEFM, TENT4B, TEPSIN, TFAP2C, TFB1M, TFG, THRAP3, TIGD1, TIMMDC1, TLE3, TLK2, TMEM127, TMEM204,
TMEM240, TMEM69, TMT1A, TOX4, TPM4, TRMT10C, TRMT6, TRNAU1AP, TRNP1, TRPS1, TSC22D2, TSSK3, TUBB4B, TULP1, TUSC2, TYMS, UBE2C, UBE2J2, UBE2O, UBE2S, UBE2Z, UBE4B, UFSP2, UMPS, UQCC2,
UQCR10, USE1, USH1G, USP17L5, UTP6, VPS16, VPS36, VPS39, VPS72, WASHC3, WBP4, WDR45B, WWTR1, YAP1, YWHAZ, ZBTB7A, ZC3H11A, ZC3H13, ZC3H3, ZDHHC7, ZFPM1, ZFR, ZGPAT, ZGRF1, ZNF133,
ZNF335, ZNF606, ZNF638, ZNF652, ZNF658, ZZZ3
